# regulation of neurotransmitter receptor localization to postsynaptic specialization membrane

Organism: Danio rerio
Source: Gene Ontology annotations
Aspect: biological process
Evidence codes: IBA biological aspect of ancestor

Any process that modulates the frequency, rate or extent of neurotransmitter receptor localization to postsynaptic specialization membrane.

Genes annotated directly (3):
- neto1l (neuropilin (NRP) and tolloid (TLL)-like 1, like): involved in, IBA
- neto2a (neuropilin (NRP) and tolloid (TLL)-like 2a): involved in, IBA
- neto2b (neuropilin (NRP) and tolloid (TLL)-like 2b): involved in, IBA

Identifier: GO:0098696
Parent terms: is a regulation of biological quality; is a regulation of protein localization to synapse; is a regulation of receptor localization to synapse; is a regulation of protein localization to cell periphery; is a regulation of protein localization to membrane
Regulates: regulates neurotransmitter receptor localization to postsynaptic specialization membrane
